Organism: Homo sapiens
Source: Enrichr library CellMarker 2024
Set type: marker genes of a cell type
Resource: http://bio-bigdata.hrbmu.edu.cn/CellMarker/

Genes (18):
- NCR1 (natural cytotoxicity triggering receptor 1)
- CD8A (CD8 subunit alpha)
- CD3G (CD3 gamma subunit of T-cell receptor complex)
- XCL1 (X-C motif chemokine ligand 1)
- KIR3DL3 (killer cell immunoglobulin like receptor, three Ig domains and long cytoplasmic tail 3)
- KIR3DL2 (killer cell immunoglobulin like receptor, three Ig domains and long cytoplasmic tail 2)
- KLRF1 (killer cell lectin like receptor F1)
- KLRD1 (killer cell lectin like receptor D1)
- NKG7 (natural killer cell granule protein 7)
- GNLY (granulysin)
- KIR2DS4 (killer cell immunoglobulin like receptor, two Ig domains and short cytoplasmic tail 4 (gene/pseudogene))
- KLRB1 (killer cell lectin like receptor B1)
- NCAM1 (neural cell adhesion molecule 1)
- KLRC1 (killer cell lectin like receptor C1)
- KIR2DL1 (killer cell immunoglobulin like receptor, two Ig domains and long cytoplasmic tail 1)
- CD3D (CD3 delta subunit of T-cell receptor complex)
- KIR2DL4 (killer cell immunoglobulin like receptor, two Ig domains and long cytoplasmic tail 4)
- KIR3DL1 (killer cell immunoglobulin like receptor, three Ig domains and long cytoplasmic tail 1)

Gene list: Natural Killer Cell Breast Human
